tissue homeostasis (GO:0001894)
Rattus norvegicus, miEAA, GO Annotations indirect mature

microRNAs (10):
- rno-miR-133b-3p
- rno-miR-106b-5p
- rno-miR-93-5p
- rno-miR-26b-5p
- rno-miR-124-3p
- rno-miR-133a-3p
- rno-miR-101a-3p
- rno-miR-30c-5p
- rno-miR-29b-3p
- rno-miR-200a-3p
